Gene list: double outlet right ventricle
Species: Homo sapiens
Database: Harmonizome dataset DISEASES Text-mining Gene-Disease Association Evidence Scores
Description: OMIM mapping confirmed by DO. [SN]. (Human Disease Ontology, DOID_6406)
Set type: disease
Association: gene-disease associations from automated text-mining of biomedical literature
Measurement: association by text-mining

Genes (105):
TBX1, ZFPM2, UNCX, CFC1, VANGL2, PITX2, LIMS1, ISL1, MYL12B, GATA4, GDF1, DVL2, MEF2C, SLC35B2, MRTFB, PLXNA2, ARID2, FGF8, ZFPM1, SOX11, DVL1, MYOCD, SOX4, ZIC3, NODAL,
NDST1, BMP10, GPR132, SLC30A2, TBX20, SEMA3C, DVL3, MSX2, MSX1, WNT1, HCN4, HAND2, NPAT, CITED2, GATA5, KLHL17, TBX2, RERE, SHF, DICER1, NPHP4, GJC1, PCSK6, GJA5, FBLN1,
GJA1, ACVR1, OR6B2, NEDD4L, NEDD4, CACNA1B, ACOT13, PAX3, SPRY1, FGF9, MKKS, TBX3, NKX2-5, TBX5, MYF5, AIP, BMP4, JMJD6, LRP6, GATA6, SSR1, FGF10, TFAP2A, BMPR1A, ID2,
ROCK1P1, BANF1, HDAC4, HDAC3, EP300, ROCK1, HSF4, SRF, NOTCH1, HAND1, BMPR2, TAGLN, B3GAT1, TNNI3, SERPINC1, NOG, SDC2, KLF10, CREBBP, PGRMC1, MECOM, TGFBR1, GPC3, JAG1, RBFOX3,
GRB2, MYH6, TRIM37, MYOG, LCT
